Organism: Homo sapiens
Source: Enrichr library GO Cellular Component 2026
Set type: genes annotated to a Gene Ontology cellular component
Resource: http://www.geneontology.org/

Genes (133):
AAAS, AGBL5, ANAPC7, ATAT1, BIRC6, CAMSAP1, CAPG, CCDC117, CCSAP, CDC14A, CDC14B, CDC14C, CDC16, CDC27, CDC42, CDC7, CDK1, CENPE, CEP295, CKAP2, CKAP2L, CKAP5, CLASP1, CLASP2, CLTA,
CLTB, CLTC, CUL3, DCDC1, DCDC2, DIAPH1, DLGAP5, DPYSL2, DR1, DYNLL1, ECT2, EFHC1, EML1, EML2, EML3, EML4, EPB41, ESPL1, FAM161A, FLCN, GEM, GOLGA2, HAUS1, HAUS2, HAUS3,
HAUS4, HAUS5, HAUS6, HAUS7, HAUS8, HDAC3, HECW2, HEPACAM2, HNRNPU, IKBKG, KAT14, KAT2A, KAT2B, KATNAL1, KATNBL1, KIF11, KIF18A, KIF18B, KIF20A, KIF22, KIF23, KIFC1, KLHL22, KLHL4, KNSTRN,
LIMK2, LSM14A, MAD1L1, MAD2L1, MAK, MAP1S, MAP4, MAP9, MAPK1, MAPRE1, MBIP, NCOR1, NEDD9, NIN, NUDC, NUDCD2, NUMA1, NUP62, NUSAP1, PARP4, PKD2, PKHD1, PKP4, RACGAP1, RMDN2,
RPS3, RTRAF, SACK1D, SGF29, SHCBP1, SIRT2, SKA1, SKA3, SPAG5, SPOUT1, TACC3, TADA2A, TADA3, TBCK, TBL1X, TBL1XR1, TPPP, TPR, TPX2, TRAPPC14, TUBB, TUBB1, TUBB2A, TUBB2B, TUBB3,
TUBB4A, TUBB8, TUBG1, USP44, WDR5, WNK1, YEATS2, ZZZ3

Gene list: Mitotic Spindle (GO:0072686)
